Organism: Macaca mulatta
Source: Gene Ontology annotations
Aspect: biological process
Evidence codes: IEA electronic annotation

Genes annotated directly (3):
- DPEP1 (dipeptidase 1): involved in, IEA
- DPEP2 (dipeptidase 2): involved in, IEA
- DPEP3 (dipeptidase 3): involved in, IEA

GO term: leukotriene D4 catabolic process
The chemical reactions and pathways resulting in the breakdown of leukotriene D4.
Identifier: GO:1901749
Synonyms: leukotriene D4 breakdown; leukotriene D4 catabolism; leukotriene D4 degradation
Parent terms: is a leukotriene catabolic process; is a sulfur compound catabolic process; is a icosanoid catabolic process
